Doxorubicin
Homo sapiens, Enrichr library MAGMA Drugs and Diseases

Set type: genes mapped to variants associated with a trait
Resource: https://github.com/nybell/drugsets/tree/main/DATA/GENESETS

Genes (93):
- ABCB1 (ATP binding cassette subfamily B member 1)
- ABCC1 (ATP binding cassette subfamily C member 1 (ABCC1 blood group))
- ABCC2 (ATP binding cassette subfamily C member 2)
- ABCC3 (ATP binding cassette subfamily C member 3)
- ABCC4 (ATP binding cassette subfamily C member 4 (PEL blood group))
- ABCG2 (ATP binding cassette subfamily G member 2 (JR blood group))
- AFP (alpha fetoprotein)
- AKR1A1 (aldo-keto reductase family 1 member A1)
- AKR1C3 (aldo-keto reductase family 1 member C3)
- AKR7A2 (aldo-keto reductase family 7 member A2)
- AKT1 (AKT serine/threonine kinase 1)
- ALDH1A1 (aldehyde dehydrogenase 1 family member A1)
- ALDH3A1 (aldehyde dehydrogenase 3 family member A1)
- ALK (ALK receptor tyrosine kinase)
- APEX1 (apurinic/apyrimidinic endodeoxyribonuclease 1)
- ATM (ATM serine/threonine kinase)
- ATRX (ATRX chromatin remodeler)
- BAX (BCL2 associated X, apoptosis regulator)
- BCL2 (BCL2 apoptosis regulator)
- BDNF (brain derived neurotrophic factor)
- BIRC5 (baculoviral IAP repeat containing 5)
- BMP7 (bone morphogenetic protein 7)
- BRAF (B-Raf proto-oncogene, serine/threonine kinase)
- BRCA1 (BRCA1 DNA repair associated)
- CBR1 (carbonyl reductase 1)
- CBR3 (carbonyl reductase 3)
- CDKN1B (cyclin dependent kinase inhibitor 1B)
- CYBA (cytochrome b-245 alpha chain)
- CYP19A1 (cytochrome P450 family 19 subfamily A member 1)
- CYP1A1 (cytochrome P450 family 1 subfamily A member 1)
- CYP1A2 (cytochrome P450 family 1 subfamily A member 2)
- CYP1B1 (cytochrome P450 family 1 subfamily B member 1)
- CYP2B6 (cytochrome P450 family 2 subfamily B member 6)
- CYP2C19 (cytochrome P450 family 2 subfamily C member 19)
- CYP2C9 (cytochrome P450 family 2 subfamily C member 9)
- CYP2D6 (cytochrome P450 family 2 subfamily D member 6 (gene/pseudogene))
- CYP3A4 (cytochrome P450 family 3 subfamily A member 4)
- DOK5 (docking protein 5)
- EDN1 (endothelin 1)
- ERBB2 (erb-b2 receptor tyrosine kinase 2)
- ERCC1 (ERCC excision repair 1, endonuclease non-catalytic subunit)
- EZH2 (enhancer of zeste 2 polycomb repressive complex 2 subunit)
- FCGR3A (Fc gamma receptor IIIa)
- FCGR3B (Fc gamma receptor IIIb)
- G6PD (glucose-6-phosphate dehydrogenase)
- GADD45A (growth arrest and DNA damage inducible alpha)
- GATA3 (GATA binding protein 3)
- GSTA1 (glutathione S-transferase alpha 1)
- GSTM1 (glutathione S-transferase mu 1)
- GSTP1 (glutathione S-transferase pi 1)
- H2AX (H2A.X variant histone)
- IL11 (interleukin 11)
- KMT2A (lysine methyltransferase 2A)
- LRP1B (LDL receptor related protein 1B)
- MAPK14 (mitogen-activated protein kinase 14)
- MYB (MYB proto-oncogene, transcription factor)
- MYOD1 (myogenic differentiation 1)
- NCF4 (neutrophil cytosolic factor 4)
- NFE2L2 (NFE2 like bZIP transcription factor 2)
- NOS1 (nitric oxide synthase 1)
- NOS2 (nitric oxide synthase 2)
- NOS3 (nitric oxide synthase 3)
- NQO1 (NAD(P)H quinone dehydrogenase 1)
- NQO2 (N-ribosyldihydronicotinamide:quinone dehydrogenase 2)
- NR1I2 (nuclear receptor subfamily 1 group I member 2)
- NT5E (5'-nucleotidase ecto)
- NTRK2 (neurotrophic receptor tyrosine kinase 2)
- PIK3CA (phosphatidylinositol-4,5-bisphosphate 3-kinase catalytic subunit alpha)
- PIK3CB (phosphatidylinositol-4,5-bisphosphate 3-kinase catalytic subunit beta)
- PIK3CG (phosphatidylinositol-4,5-bisphosphate 3-kinase catalytic subunit gamma)
- POLK (DNA polymerase kappa)
- PPM1D (protein phosphatase, Mg2+/Mn2+ dependent 1D)
- RAC2 (Rac family small GTPase 2)
- RARG (retinoic acid receptor gamma)
- RPSA (ribosomal protein SA)
- RUNX1 (RUNX family transcription factor 1)
- SDHB (succinate dehydrogenase complex iron sulfur subunit B)
- SETD4 (SET domain containing 4)
- SLC22A16 (solute carrier family 22 member 16)
- SLC28A3 (solute carrier family 28 member 3)
- SLCO1B1 (solute carrier organic anion transporter family member 1B1)
- SP3 (Sp3 transcription factor)
- SRC (SRC proto-oncogene, non-receptor tyrosine kinase)
- TAF1 (TATA-box binding protein associated factor 1)
- TGFB1 (transforming growth factor beta 1)
- TGM2 (transglutaminase 2)
- TOP1 (DNA topoisomerase I)
- TOP2A (DNA topoisomerase II alpha)
- TOP2B (DNA topoisomerase II beta)
- TP53 (tumor protein p53)
- UGT1A6 (UDP glucuronosyltransferase family 1 member A6)
- XRCC1 (X-ray repair cross complementing 1)
- ZEB1 (zinc finger E-box binding homeobox 1)
